# PD226452

Organism: Homo sapiens
Source: Probes & Drugs

Targets (15):
- ATM (ATM serine/threonine kinase): biochemical pActivity 4.4
- CYP1A2 (cytochrome P450 family 1 subfamily A member 2): biochemical pActivity 6.4
- CYP2C19 (cytochrome P450 family 2 subfamily C member 19): biochemical pActivity 6.9
- CYP2C9 (cytochrome P450 family 2 subfamily C member 9): biochemical pActivity 6.0
- CYP2D6 (cytochrome P450 family 2 subfamily D member 6 (gene/pseudogene)): biochemical pActivity 5.75
- CYP3A4 (cytochrome P450 family 3 subfamily A member 4): biochemical pActivity 5.6
- GAA (alpha glucosidase): biochemical pActivity 4.25
- KMT2A (lysine methyltransferase 2A): biochemical pActivity 4.85
- LMNA (lamin A/C): biochemical pActivity 4.65
- MAPT (microtubule associated protein tau): biochemical pActivity 5.22
- MEN1 (menin 1): biochemical pActivity 4.85
- NPSR1 (neuropeptide S receptor 1): biochemical pActivity 4.9
- RORC (RAR related orphan receptor C): biochemical pActivity 5.0
- SMN1 (survival of motor neuron 1, telomeric): biochemical pActivity 7.25
- TP53 (tumor protein p53): biochemical pActivity 4.47
